# Megacystis microcolon intestinal hypoperistalsis syndrome

Organism: Homo sapiens
Source: DisGeNET, curated associations
Class: Disease or Syndrome

Associated genes (4):
- ACTG2 (actin gamma 2, smooth muscle): score 0.66; CTD, GENOMICS_ENGLAND, ORPHANET; 3 papers
- MYH11 (myosin heavy chain 11): score 0.53; GENOMICS_ENGLAND, ORPHANET; 1 papers
- MYLK (myosin light chain kinase): score 0.51; GENOMICS_ENGLAND, ORPHANET; 1 papers
- LMOD1 (leiomodin 1): score 0.31; ORPHANET; 1 papers

UMLS: C1608393
